Organism: Mus musculus
Source: Gene Ontology annotations
Aspect: cellular component
Evidence codes: IEA electronic annotation; ISO sequence orthology; ISS sequence or structural similarity

Genes annotated directly (3):
- Tcf7l2 (transcription factor 7 like 2, T cell specific, HMG box): part of, ISO
- Tcf4 (transcription factor 4): part of, IEA; ISO
- Ctnnb1 (catenin beta 1): part of, ISS; IEA; ISO

GO term: beta-catenin-TCF7L2 complex
A protein complex that contains beta-catenin and TCF7L2 (TCF4), binds to the TCF DNA motif within a promoter element, and is involved in the regulation of WNT target gene transcription.
Identifier: GO:0070369
Synonyms: beta-catenin-TCF4 complex
Parent terms: is a catenin-TCF7L2 complex; is a beta-catenin-TCF complex
